# Amperozide

Organism: Homo sapiens
Source: DSigDB
Evidence: ChEMBL activity

Targets (2):
- DRD1 (dopamine receptor D1): Potency 15848.9 nM
- CYP3A4 (cytochrome P450 family 3 subfamily A member 4): Potency 7943.3 nM
